Organism: Homo sapiens
Source: Enrichr library TISSUES Experimental 2025
Set type: genes or proteins expressed in a tissue or cell type
Resource: https://tissues.jensenlab.org/Search

Genes (861):
UBASH3A, TARM1, ACTRT1, UNC13D, TPRA1, CPT1B, ABCA7, OR2T11, HNRNPM, ZNF80, TMEM215, KDM7A, ZNF197, SLC30A7, DTD2, LANCL2, IFT22, ADGRL2, SIN3B, SYNPO2, SFT2D1, ZNF544, PVRIG, KCTD10, RASSF6,
ERBIN, BMPR1A, FANCE, ANP32A, NBEAL2, IFITM3, KCNH5, SDCCAG8, FERMT2, CALML6, THRAP3, ARV1, DHX36, BAG2, UQCRC1, HNRNPC, PGAP2, RNF43, NUP155, ZNF207, GGT7, ARSD, COL4A2, HDGF, TMEM67,
SEPTIN10, MIER3, ZC3HAV1, LDLRAP1, ADH5, ANKZF1, SLC68A1, MIX23, CAV2, RSPRY1, LATS1, STRA6, SCAF8, RRP36, NSFL1C, H3-4, PABPN1, MRPL21, ZNF783, SMTNL1, DRAP1, ADTRP, PAGR1, COPS7B, MMUT,
IKZF2, F2RL1, NCAPG, ILKAP, METTL27, KIAA0753, SRSF1, GRAMD1B, CDKN1C, XRCC6, BCAT1, CCDC150, SH2D3A, PLEKHH1, SLC6A13, FAM186A, H3-5, PCGF2, ANGPTL6, MYO1A, PRMT8, DPPA2, ZFR, ZNF250, ZSWIM9,
RTL4, CARTPT, IQSEC2, EPHA7, SRPRB, FLT3LG, ZNF696, DAPK3, ESR1, LEKR1, PPP1R14B, PPP2R5E, HNRNPA3, PALB2, FRA10AC1, DNAI4, VASP, GNL3L, HMGB1, UQCRFS1, SUN2, DOK7, CDRT4, LYPD5, INO80E,
CCDC172, MAP3K19, CPSF6, KCNH6, HSF1, ZCCHC14, MMP16, U2AF1, ADAMTS15, SPMAP2, FEM1B, GATA4, CALHM3, HNRNPF, CEACAM4, HNRNPK, UFD1, ZGPAT, KBTBD3, NEDD1, TMEM184C, PPIH, KCNK18, TUT4, PABPC4,
CCDC60, N4BP1, KITLG, EYA2, TALDO1, KHDRBS1, DHFR2, DEPDC7, AKIRIN1, ZFP90, TMEM252, ERMAP, ZNF579, FUBP3, UBTF, IMMP1L, PLAGL2, PHB1, KIF19, FPGS, LMNB1, PRIM1, WDR74, MRAS, TDO2,
ICA1, SLC7A5, ZSCAN30, MYO15A, HSPA9, PCDHB12, FAM178B, SYNM, TAGLN, HAUS6, YEATS2, IGFL2, PRELID2, RNF128, THOC2, CSRNP3, CDH13, GALNT11, VPS37B, CBX1, GPRASP1, ANKRD11, TCEA3, SYNE1, TULP2,
ENAH, DPM1, KARS1, SMCP, SVIL, SLC22A24, CNOT12, GPR139, SH2D5, TTLL8, CHRNA5, GAL3ST4, SF3A1, PSME3, ADGRG6, TOMM40L, TM9SF4, RBFOX2, CTPS1, WNT8A, CCDC102B, DAAM1, LITAF, FAM171A1, DDX18,
MYO5B, WBP1L, PPP4R1, ZNF300, LYRM9, NUDCD1, XRN2, GFM2, LAYN, UBTD2, GPC2, HNRNPA2B1, PPM1G, RPAP3, MYLK, KCTD20, KIF23, ZSCAN18, SNAPC4, MAP4, CFL2, NPIPA9, DEK, TP53BP2, FZD2,
GOLIM4, TMC7, PRDM8, GPR135, PCDHAC2, MSRB3, SMYD3, CES1, CKS2, HLX, OXCT2, KLHL9, RNF122, FAM47E-STBD1, DSTN, BCKDHA, RAB39A, STARD4, SAP30BP, GPR50, SNRNP25, ZNF768, OCA2, DMPK, AMDHD2,
PURG, COL9A3, GRXCR2, HOXA4, SHPRH, BPIFB6, ATP8B4, RHPN2, SUMF1, OXLD1, PITPNC1, DDX23, RNF113B, SRPK3, PBXIP1, PRAG1, UROS, FAM193B, PDZD9, ADIPOQ, DIRAS1, TRIM23, SLC25A17, CT47B1, UNK,
PPAN-P2RY11, GRAMD1C, AIDA, GINS2, ENDOD1, FUT2, ESYT3, ZNF626, NFYB, ZNF37A, CDK9, SUPT7L, TLK1, NR5A2, HEXIM1, ZC4H2, SRSF2, PIK3C3, ABCD2, ARGFX, CCDC69, ATP2C2, CNNM3, HADH, GULP1,
IL13, RASL11A, ADO, FHIP1A, DAPL1, LRRC74A, PRTG, CEP20, ANKRD50, EIF4A3, ZSCAN9, LMOD1, ARL6IP1, RAB28, U2AF1L4, ADGRL4, PIGQ, RAB23, EIF2B4, SBNO1, AGPAT5, NLRC4, NEGR1, AAMP, DHTKD1,
PECR, KRT74, ZDHHC23, PIK3C2A, SCAND1, ZNF320, LRRC61, FAM53B, GAS2L3, WBP4, FMNL1, CYP46A1, QTMAN, FZD6, BPNT1, GLI2, MTRF1, ALOX5, STOML1, KRT37, ZNF687, RBBP7, CHTOP, PCDHB11, DNPEP,
UBE2W, RASSF3, ZC3H18, SVBP, ABCC5, CWC22, SLC30A2, SERBP1, UQCC5, OR5T3, GLMP, ATG10, LPP, MRPL4, WDR91, H3-3B, ST6GALNAC6, CD151, PRPF38B, CRTC1, CBLL1, MAGED2, PLN, PSKH1, ZC3H10,
DDX59, AOC3, MRE11, CHERP, RBM8A, SSC5D, HIPK2, LYRM7, SYCP2, CPNE1, KASH5, HTATSF1, TENT4A, PDGFA, MVB12B, ANO3, LOC102724428, CCDC186, ANKRD23, AKAP7, TRA2A, SRSF6, DNAAF3, COPS5, RAB37,
PPP1R12C, TRAP1, TMC5, SYF2, ABCB7, TMC6, ATPAF1, RRAS, FGF13, ANKS1B, TBCA, HDAC2, MRPL32, LPCAT1, SFTPA2, SYNPO2L, BANF2, NPM1, RPA3, UBA2, EVI5L, SDR39U1, ACVR1, ALDH1L2, BTN3A2,
REX1BD, TEX261, SLC17A3, ZNF75D, RBM26, PRM3, SLC35A2, DGUOK, EGLN1, RNF214, CCAR1, LMTK3, SPANXB1, KNSTRN, TRA2B, MYH13, TMEM109, PPCS, PCSK2, PHF2, ILF3, TRIM73, DHRS3, IDE, DCN,
SRCIN1, WDR88, TRRAP, H1-0, FBLN7, CREB1, ARMCX4, AS3MT, OXTR, CD81, KCNN4, TOPBP1, WNT10A, CCDC122, ATP5F1D, CNN1, CLIP4, KDM1B, SH3BGRL3, ZSCAN29, SPMIP8, PLK2, RIPPLY1, SENP7, CHAMP1,
CIAO3, FAM209A, RAD51B, ASAP3, ACTL6A, HHIPL2, SMC3, WDR3, MRGPRE, ANKRD33B, ZNF593, ZNF428, PXT1, TENM2, ZNF609, UNC5CL, YIF1A, ALDH3B2, ALOXE3, TBC1D1, TOMM20, EDN3, MOCS2, RAB11A, TNIP3,
DSTYK, CWH43, C1GALT1C1, ZDHHC16, PRPS1L1, PIP4P2, ARHGAP33, RHOF, PHF14, MTMR7, TEDC2, CREBBP, PRDM11, USP47, CLUH, NLRP4, GPR88, DDX60, C2CD5, CUX2, EGR1, ST18, RASGEF1A, SDF2, CIMAP1A,
COL6A2, NLRP7, KCNJ10, WIZ, AGBL2, MARCHF10, CT47A2, HTRA1, DOHH, BLM, SAFB, RORB, GGT6, NQO2, RNF182, BAG3, ACKR4, HNRNPAB, ENTR1, KCTD15, TRIM11, CDC42EP3, ARL13A, LRCH3, PIF1,
ZNF280A, WASHC3, HDGFL2, ZFHX4, TSPAN12, SFXN4, COG8, CES2, PDS5B, TAF5, AMMECR1, CAVIN1, AGPAT2, PELP1, BORA, UBXN7, SLMAP, CRY2, NAE1, STAM2, HNRNPU, EIF2S1, NLRX1, CFAP97D1, P2RX2,
MDM2, BACH2, ZFP36L2, CPTP, NFKBIB, ADAD1, STX8, SESN2, SLC38A4, CDC6, SHISA9, ZNF490, AVPI1, TGOLN2, PKNOX2, ZMYM3, PIDD1, CKAP5, CHST8, GMNC, KRT38, INTU, NPIPA5, CACNA2D3, ZNF256,
LIFR, PRKX, FEM1C, WDFY4, CMTM2, GPR4, FUBP1, ANGPTL3, RBM5, CELF1, THBS1, PTPN2, FKBP15, TMEM47, MEF2D, ILF2, ARRDC4, RERG, PQBP1, RNF19A, SNRNP35, SRMS, CCDC82, IQCF5, QSOX1,
HEATR9, PHLDB3, GPER1, CCL25, NEMP1, KLHL13, RAPGEF5, PLPP3, PROSER2, SPATA31D1, NYNRIN, GANC, CSTF2, EN1, SMTN, NALF2, CDRT15, BUD13, PKIB, PCED1A, RAB7A, MRPS5, ZWILCH, MTA1, SRSF11,
CBR3, SPIC, EWSR1, FBXW4, HNRNPL, TACC2, SMOC1, PTGS1, VCL, SRFBP1, ATP5MC2, ZBTB25, DHRS9, FLNA, CDH15, TOMM22, ZNF623, PPP1R8, MED19, H3C7, SETDB2, FBH1, RALGAPA2, POLE3, ZSCAN2,
ZNF112, FCHSD1, LOXHD1, CDH11, RLIM, PARVA, FAM124A, PSTK, CLDND2, NPIPA8, RABGGTA, XKRX, POLR3B, BAG5, ENOX2, GNG11, SH3BP4, ZNF2, FSTL4, ATP5F1A, GAR1, CCDC9B, RAMAC, BTN2A1, MTMR1,
CCDC27, ZNF268, AFAP1L1, SPANXD, GPR82, LEMD2, CITED4, SWI5, ZSWIM6, METTL25B, ODR4, PDCD10, ORAI2, MRPL50, PIH1D2, MAP3K6, GCC2, RBPMS, LSMEM1, ENHO, MYO1E, NONO, PRKD3, MEIOB, TPRN,
HECTD2, IRF2BPL, EI24, ALYREF, TEKT3, ZNF559, ATM, POLRMT, SLC24A4, BICRA, XBP1, SHISA7, POP7, H3C13, PLEKHG5, JARID2, ZNF44, SNX16, ALKBH7, HAUS5, DCHS2, ZNF709, ANAPC5, CCNG1, IFITM2,
FBXW2, PRRG2, NPIPA2, ELL2, POLR3E, CETN3, ZNF470, AKAP1, UBFD1, ERGIC1, DES, RASSF8, PPP1R12B, COX6C, TUBGCP4, FOXD3, HSPB6, TNFSF4, ZEB1, PFN1, HSFX2, NXPH1, MTA2, SLC43A3, CRYBB3,
TOPORS, SLC22A13, WDR73, NUDT9, NUMA1, NDUFAF7, LRRK1, ADAMTSL3, DCPS, PHF21A, SLC37A1, RFX5, TBL1XR1, PRPF19, SLC7A1, NRP2, PGM5, CSAD, IFI44L, ITGB1, GTF3C2, BARHL1, DUS4L, BAHCC1, TMEM233,
LMNA, PPIG, FUS, XPA, CALHM5, DDIT4, SRRM2, KANK3, CNTD1, RANBP17, PAK1IP1, QRICH1, ATXN1, KPNB1, HGH1, PMEPA1, LAMTOR5, GABPB1, CWC25, CAVIN3, TTI1, TERB2, POLD1, DR1, WNK4,
KCNS2, ELMOD3, UBTD1, CT47A10, AXDND1, ARSJ, INCA1, DCP1B, LGALS1, DCAF4L2, KCNN2

Gene set: SMOOTH MUSCLE
